Gene group: G protein-coupled receptors, Class C metabotropic glutamate/pheromone
Species: Homo sapiens
Database: HGNC gene groups
Description: The class C G-protein-coupled receptors (IPR000337) are a class of G-protein coupled receptors that include the metabotropic glutamate receptors (IPR000162) and several additional receptors.   Family C GPCRs have a large extracellular N-terminus which binds the orthosteric (endogenous) ligand. The shape of this domain is often likened to a clam. Several allosteric ligands to these receptors have been identified and these bind within the seven transmembrane region.
Identifier: HGNC group 275
Parent terms: subgroup of G protein-coupled receptors
Child terms with annotated genes: Calcium sensing receptors (2); Gamma-aminobutyric acid type B receptor subunits (GABBR) (2); Glutamate metabotropic receptors (GRM) (8); G protein-coupled receptors, Class C orphans (7)

Calcium sensing receptors (2):
- CASR (calcium sensing receptor)
- GPRC6A (G protein-coupled receptor class C group 6 member A)

Gamma-aminobutyric acid type B receptor subunits (GABBR) (2):
- GABBR1 (gamma-aminobutyric acid type B receptor subunit 1)
- GABBR2 (gamma-aminobutyric acid type B receptor subunit 2)

Glutamate metabotropic receptors (GRM) (8):
GRM2, GRM1, GRM8, GRM5, GRM6, GRM3, GRM4, GRM7

G protein-coupled receptors, Class C orphans (7):
- GPRC5A (G protein-coupled receptor class C group 5 member A)
- GPR158 (G protein-coupled receptor 158)
- GPRC5C (G protein-coupled receptor class C group 5 member C)
- GPR179 (G protein-coupled receptor 179)
- GPRC5B (G protein-coupled receptor class C group 5 member B)
- GPR156 (G protein-coupled receptor 156)
- GPRC5D (G protein-coupled receptor class C group 5 member D)
